# molybdate ion transmembrane transporter activity

Organism: Xenopus laevis
Source: Gene Ontology annotations
Aspect: molecular function
Evidence codes: IEA electronic annotation

Enables the transfer of molybdate (MoO4 2-) ions from one side of a membrane to the other. Molybdate is the bivalent anion derived from molybdic acid.

Genes annotated directly (1):
- slc61a1.S (solute carrier family 61 member 1 S homeolog): enables, IEA

Identifier: GO:0015098
Synonyms: molybdate transporter activity
Parent terms: is a transmembrane transporter activity
